# ZNF341 (zinc finger protein 341)

Organism: Homo sapiens
Source: ChEA3 tissue library, heart
Content: genes co-expressed with the factor in samples of this tissue

Co-expressed genes (300):
ALKBH6 NAA60 ZFP41 SLC50A1 THTPA INCA1 ATG101 ABHD16A OGFOD2 CENPBD1P MED27 EEF2KMT SERGEF SELENON RBFA KDM8 NOL12 TMEM102 NEURL4 OVCA2 CDK3 PCED1B FAM86EP ANKRD13C-DT UCHL3
C10orf143 GPS2 CBR3 SLC25A1P5 MRPL36 AC025335.1 POLDIP2 TMEM191A TIRAP FAM86HP SULT1A3 PHKG2 RP11-108M9.5 C6orf47 MANEAL ZBTB45 AP000347.4 GFOD3P FAM86C1P RITA1 GBGT1 RIOX1 RP11-274B21.12 FAM182B TGFBR3L
POLR1H ARMH1 FAM187A KRT18P34 VPS11 RAET1G PTCHD3P1 GFER STRIP1 RP11-848P1.9 MRPS2 PPIEL FAM86B3P SUV39H1 TMEM265 OR2A20P CYP27B1 EXO5 FBXW10B SLC30A5 ZFP92 RP3-461F17.3 RP11-419C5.2 ALX3 PDXDC1
HSD17B6 RP11-453E17.3 CD27 RP11-903H12.5 FAM86FP TSTD3P PSCA NINJ2 CH17-13I23.3 RPL23AP87 RHBDL2 POMT1 RP11-261C10.7 NRN1L DNAAF19 RPS4XP16 FAM231D RP11-611O2.3 WFIKKN2 ZSWIM9 NT5C1B CICP16 OS9 FTCDNL1 MDP1
ZNF57 RP11-104G3.2 SLC25A18 PINK1 AC010547.9 C1QTNF9B MSH5-SAPCD1 UBXN8 MBLAC1 LAP3 ZNF174 KRTAP5-2 GS1-259H13.13 RP11-467J12.4 LMO7DN RP11-795F19.5 ZBTB45P2 PRR34 PIGBOS1 PFN1P6 NUDT14 AP003419.11 FLRT1 RP11-65B7.2 BAHD1
ZCCHC18 AC108938.5 ADAM21 PDPK1 TMED6 CCDC192 AGAP10P AF011889.5 PABPC1P4 ZNF137P RP1-34B20.4 RAB44 FSIP1 FAM91A1 CD99P1 FUT4 RRN3P2 RASA4CP NUPR2 FLG RASA4DP C20orf204 HLA-J ZNF883 CALHM6
RP11-295P9.13 RP11-697N18.3 MRPS31P4 HCG9P5 TP53TG3D MIPEPP3 REP15 AC023908.1 ZBTB45P1 PRSS21 SULT1A2 RP11-55J15.2 RPS9P1 RP11-106M3.2 OR8T1P TZMP1 ENO4 LA16C-306E5.2 GCSHP5 RP4-614O4.11 ATE1OSP KDM4D RP11-111F5.5 LINC03124 RP11-50E11.2
SMURF2P1 SYNJ2BP-COX16 RP11-134G8.6 ZNF337 BMS1P3 H2BP1 CDIPTOSP KTI12 GLUD1P3 DNAAF4 SRP54-AS1 RPL23AP53 PLGLB2 UBE2U C3orf80 ZC3H10 TPBGL SLX1A RP11-475I24.9 RP11-343C2.9 RP11-27I1.4 KIZ SUGT1P1 TMEM191B LRRC37A11P
C3orf86P SLX1B LINC00674 ERLEC1P1 HCG27 GS1-114I9.3 NBEAP3 ZFAT CPO RPS21P4 RPL23AP49 RFPL3S BPI RPL23AP1 ZNF512 RP11-274B21.13 PIK3R6 GOLGA8M AC090958.5 DEFB109D RNASE4 STPG4 RP11-822E23.6 ATP2C2 ADAD2
BEND3P1 SPDYE12 TTC36 ACMSD ERICH6 GLUD1P2 YTHDF3 C4BPA RPSAP41 GJA9 RP1-302G2.5 CFAP99 RP11-17M15.2 PDPK2P ERICH2 AC007389.1 ALDH3A1 NUP210P3 H3-7 MAPK8IP1 BMS1P22 RCN1P2 INHCAP IQSEC3 KCNE2
CH17-478G19.2 SEC16B MISFA KRT6A XXBAC-BPG181B23.6 TP53TG3 AC010642.2 MYADM RP13-512J5.1 RP11-145E5.5 ENHO WEE2 KRT13 TMEM61 RP11-382B18.5 AP002884.2 RP11-211N8.3 SMIM2 TCAF2P1 ABHD11 NR2E3 AC018804.6 GPN1 RP3-465N24.5 RP11-369J21.13
AC009120.3 RP11-495P10.10 ESRRAP2 FAM91A3P AC016582.2 RP11-403P17.5 RP11-141C7.2 SEC22B H3P4 HCG22 RP11-73B2.6 MICE OR7E47P CTD-2574D22.6 MMP12 EIF4ENIF1 SEPTIN14P19 ZNF705A BMP8A RP11-23J9.6 KRT5 CELF6 RP11-123K3.4 CD48 UGT1A6
